Organism: Mus musculus
Source: miEAA, GO Annotations indirect mature

microRNAs (13):
mmu-miR-3089-5p, mmu-miR-292a-5p, mmu-miR-804, mmu-miR-665-3p, mmu-miR-467f, mmu-miR-339-5p, mmu-miR-1195, mmu-miR-10a-5p, mmu-miR-706, mmu-miR-669m-3p, mmu-miR-3082-5p, mmu-miR-10b-5p, mmu-miR-290a-5p

microRNA set: negative regulation of macrophage differentiation (GO:0045650)
